Gene set: Progesterone
Species: Homo sapiens
Database: Enrichr library MAGMA Drugs and Diseases
Set type: genes mapped to variants associated with a trait
Resource: https://github.com/nybell/drugsets/tree/main/DATA/GENESETS

Genes (74):
- ABCB1 (ATP binding cassette subfamily B member 1)
- ABL1 (ABL proto-oncogene 1, non-receptor tyrosine kinase)
- AKR1C1 (aldo-keto reductase family 1 member C1)
- ALDH1A1 (aldehyde dehydrogenase 1 family member A1)
- AR (androgen receptor)
- ATF3 (activating transcription factor 3)
- ATP7A (ATPase copper transporting alpha)
- CARTPT (CART prepropeptide)
- CATSPER1 (cation channel sperm associated 1)
- CATSPER2 (cation channel sperm associated 2)
- CATSPER3 (cation channel sperm associated 3)
- CATSPER4 (cation channel sperm associated 4)
- CCND1 (cyclin D1)
- CD28 (CD28 molecule)
- CD44 (CD44 molecule (IN blood group))
- CDK4 (cyclin dependent kinase 4)
- CDKN1B (cyclin dependent kinase inhibitor 1B)
- CP (ceruloplasmin)
- CR2 (complement C3d receptor 2)
- CSF1R (colony stimulating factor 1 receptor)
- CSF2 (colony stimulating factor 2)
- CTSC (cathepsin C)
- CYP17A1 (cytochrome P450 family 17 subfamily A member 1)
- CYP1A2 (cytochrome P450 family 1 subfamily A member 2)
- CYP2C19 (cytochrome P450 family 2 subfamily C member 19)
- CYP2C9 (cytochrome P450 family 2 subfamily C member 9)
- CYP2D6 (cytochrome P450 family 2 subfamily D member 6 (gene/pseudogene))
- CYP3A4 (cytochrome P450 family 3 subfamily A member 4)
- CYP3A5 (cytochrome P450 family 3 subfamily A member 5)
- EPHB1 (EPH receptor B1)
- ESR1 (estrogen receptor 1)
- FAS (Fas cell surface death receptor)
- FCGR3B (Fc gamma receptor IIIb)
- GFAP (glial fibrillary acidic protein)
- IL2RA (interleukin 2 receptor subunit alpha)
- KLK3 (kallikrein related peptidase 3)
- MAPK1 (mitogen-activated protein kinase 1)
- NFE2L2 (NFE2 like bZIP transcription factor 2)
- NME2 (NME/NM23 nucleoside diphosphate kinase 2)
- NPPC (natriuretic peptide C)
- NR1I2 (nuclear receptor subfamily 1 group I member 2)
- NR3C1 (nuclear receptor subfamily 3 group C member 1)
- NR3C2 (nuclear receptor subfamily 3 group C member 2)
- NRG1 (neuregulin 1)
- OPRK1 (opioid receptor kappa 1)
- OXTR (oxytocin receptor)
- PAX2 (paired box 2)
- PGR (progesterone receptor)
- PI3 (peptidase inhibitor 3)
- PIK3CB (phosphatidylinositol-4,5-bisphosphate 3-kinase catalytic subunit beta)
- PIK3CG (phosphatidylinositol-4,5-bisphosphate 3-kinase catalytic subunit gamma)
- PLA2G1B (phospholipase A2 group IB)
- PMP22 (peripheral myelin protein 22)
- PRKAB1 (protein kinase AMP-activated non-catalytic subunit beta 1)
- PROC (protein C, inactivator of coagulation factors Va and VIIIa)
- PROS1 (protein S)
- PTEN (phosphatase and tensin homolog)
- PZP (PZP alpha-2-macroglobulin like)
- RNASEH2A (ribonuclease H2 subunit A)
- ROCK2 (Rho associated coiled-coil containing protein kinase 2)
- RORC (RAR related orphan receptor C)
- RXRA (retinoid X receptor alpha)
- SERPINC1 (serpin family C member 1)
- SLC2A1 (solute carrier family 2 member 1)
- SLC2A4 (solute carrier family 2 member 4)
- STS (steroid sulfatase)
- TARDBP (TAR DNA binding protein)
- TAT (tyrosine aminotransferase)
- TDP1 (tyrosyl-DNA phosphodiesterase 1)
- TGM2 (transglutaminase 2)
- TP53 (tumor protein p53)
- TPM3 (tropomyosin 3)
- TRPC5 (transient receptor potential cation channel subfamily C member 5)
- TYMP (thymidine phosphorylase)
